# lactate dehydrogenase activity

Organism: Pseudomonas aeruginosa PAO1
Source: Gene Ontology annotations
Aspect: molecular function
Evidence codes: IEA electronic annotation

Catalysis of the reaction: lactate + NAD+ = H+ + NADH + pyruvate.

Genes annotated directly (1):
- lldD (L-lactate dehydrogenase): enables, IEA

Further genes annotated to more specific terms (3):
PA4772, lldA, ldhA

Identifier: GO:0004457
Parent terms: is a oxidoreductase activity, acting on CH-OH group of donors
Child terms with annotated genes: D-lactate dehydrogenase activity (2); L-lactate dehydrogenase activity (2)
